Organism: Caenorhabditis elegans
Source: WormBase development annotations

Genes expressed at this stage: WBPaper00040986 (109):
alr-1 aptf-4 attf-2 attf-4 B0310.2 C25D7.10 C50F7.5 cdc-5L ceh-16 ceh-21 ceh-27 ceh-36 ceh-41 ceh-43 ceh-6 cep-1 cnd-1 cwn-1 dhhc-10 die-1 dpl-1 dpy-31 dsl-1 eef-1A.1 egl-27
egl-5 elt-1 elt-2 elt-6 end-1 eor-1 F16B12.6 F21D5.9 fkh-4 gadr-1 glp-1 his-72 hlh-1 hlh-16 hlh-26 hlh-3 hmg-1.2 hmg-11 hnd-1 hsp-3 irx-1 isw-1 lin-1 lin-11 lin-13
lin-26 lin-32 lin-39 lir-2 lsy-27 mab-5 madf-10 mel-28 mep-1 mir-57 mml-1 moe-3 myrf-2 nfyb-1 nhr-171 nhr-2 nhr-23 nhr-25 nhr-49 nhr-57 nhr-67 nhr-68 nhr-69 nhr-79 nob-1
pal-1 pax-3 pbrm-1 pes-1 pgp-2 pgp-3 pha-4 pros-1 R144.3 rbm-26 ref-1 ref-2 saeg-2 sdc-2 sdz-28 sdz-38 sea-1 skr-8 sma-9 sup-37 swsn-7 T22C8.3 tbx-11 tbx-35 tbx-38
tbx-8 tbx-9 tlp-1 tps-2 unc-130 vab-7 zip-8 zip-9 ZK185.1

Life stage: 187 min post first-cleavage Ce
The time period encompassing the 187th minute post first cleavage at 20 Centigrade with respect to Sulston's lineage tree.
Identifier: WBls:0000298
Parent terms: is a occurrent; is a C. elegans life stage occurring during gastrulation; part of gastrulating embryo Ce
